# PRKCI (protein kinase C iota)

Organism: Homo sapiens
Source: PTMsigDB
Category: kinase substrate sites from in vitro kinase-to-phosphosite screens

Substrates and sites (11):
- EIF5B (eukaryotic translation initiation factor 5B): S183; S137
- HSPA9 (heat shock protein family A (Hsp70) member 9): S200
- VEZF1 (vascular endothelial zinc finger 1): S197
- PDAP1 (PDGFA associated protein 1): S60
- RPL26 (ribosomal protein L26): S9; S12
- SERBP1 (SERPINE1 mRNA binding protein 1): S199
- DNPH1 (2'-deoxynucleoside 5'-phosphate N-hydrolase 1): S28
- RPS14 (ribosomal protein S14): T140
- RPL19 (ribosomal protein L19): S13
- USP8 (ubiquitin specific peptidase 8): S716
- MAZ (MYC associated zinc finger protein): S302
